Organism: Caenorhabditis elegans
Source: Alliance of Genome Resources disease annotations
Evidence codes: IEA electronic annotation

Associated genes (1):
- xpb-1 (General transcription and DNA repair factor IIH helicase/translocase subunit XPB): implicated via orthology, IEA based on ERCC3 (Hsa), Ercc3 (Mmu)

Disease: xeroderma pigmentosum group B
A xeroderma pigmentosum characterized by that has material basis in mutation in the ERCC3 gene on chromosome 2q14.
Identifier: DOID:0110850
Synonyms: xeroderma pigmentosum, complementation group B; XPB; XPBC
Parent terms: is a xeroderma pigmentosum
